histone H4K5 acetyltransferase activity
Candida tropicalis MYA-3404, Gene Ontology annotations

Catalysis of the reaction: acetyl-CoA + histone H4 L-lysine (position 5) = CoA + histone H4 N6-acetyl-L-lysine (position 5).

Identifier: GO:0043995
Synonyms: histone acetylase activity (H4-K5 specific); histone acetyltransferase activity (H4-K5 specific); histone lysine N-acetyltransferase activity (H4-K5 specific)
Parent terms: is a histone H4 acetyltransferase activity
Aspect: molecular function
Evidence codes: IEA electronic annotation

Genes annotated directly (2):
- ESA1 (NuA4 histone acetyltransferase complex catalytic subunit): enables, IEA
- HAT1 (histone acetyltransferase catalytic subunit): enables, IEA
